Organism: Danio rerio
Source: FishEnrichr library GO Biological Process 2018
Set type: genes annotated to a Gene Ontology biological process

Genes (9):
prkdc, ifnphi1, cd79a, cd79b, ikzf1, rag2, si:ch211-214p13, ifnphi4, rag1

Set: B cell differentiation (GO:0030183)
